Organism: Caenorhabditis elegans
Source: WormEnrichr library GO Biological Process AutoRIF
Set type: genes linked to the term through PubMed papers that mention both

Genes (34):
- blmp-1 (B lymphocyte-induced maturation protein 1 homolog)
- mes-6 (Polycomb protein mes-6)
- sir-2.1 (NAD-dependent protein deacetylase sir-2.1)
- lin-40 (DIOX_N domain-containing protein;ELM2 domain-containing protein)
- egl-27 (Egg-laying defective protein 27;GATA-type domain-containing protein)
- mes-2 (Histone-lysine N-methyltransferase mes-2)
- set-4 (Histone-lysine N-methyltransferase Suv4-20)
- acer-1 (Acetyl-CoA hydrolase)
- daf-2 (Insulin-like receptor subunit beta;Protein kinase domain-containing protein;receptor protein-tyrosine kinase)
- hpl-1 (Chromobox protein homolog hpl-1)
- cbp-1 (Protein cbp-1)
- egl-9 (Hypoxia-inducible factor prolyl hydroxylase)
- jhdm-1 (JmjC domain-containing histone demethylation protein 1)
- mes-4 (Histone-lysine N-methyltransferase mes-4)
- hda-4 (Histone deacetylase 4)
- spr-1 (REST corepressor spr-1)
- him-17 (High Incidence of Males (increased X chromosome loss))
- xnd-1 (X chromosome NonDisjunction factor)
- hcp-3 (Histone H3-like centromeric protein hcp-3)
- hif-1 (Hypoxia-inducible factor 1;PAS domain-containing protein)
- sir-2.4 (NAD-dependent protein deacetylase sir-2.4)
- mec-17 (Alpha-tubulin N-acetyltransferase 1;N-acetyltransferase domain-containing protein)
- atat-2 (Alpha-tubulin N-acetyltransferase 2)
- rbr-2 (Lysine-specific demethylase rbr-2)
- htas-1 (Histone H2A)
- mec-12 (Detyrosinated tubulin alpha-3 chain)
- jmjd-1.2 (JmjC domain-containing protein;Lysine-specific demethylase 7 homolog)
- mes-3 (Polycomb protein mes-3)
- htz-1 (Histone H2A.V)
- egl-15 (Myoblast growth factor receptor egl-15;receptor protein-tyrosine kinase)
- daf-16 (Forkhead box protein O)
- cra-1 (N-terminal acetyltransferase B complex subunit NAA25 homolog)
- utx-1 (JmjC domain-containing protein)
- lsd-1 (Lysine-specific histone demethylase)

Gene set: histone acetylation (GO:0016573)
